Organism: Homo sapiens
Source: ChEA3 tissue library, prostate
Content: genes co-expressed with the factor in samples of this tissue

Co-expressed genes (300):
SMG1, CHD2, MYO9A, BPTF, ASH1L, MACF1, AKAP13, KMT2C, CREBBP, SMG1P1, CHD9, NPIPB4, KANSL1, MAML2, SMG1P3, RP11-274B21.1, ATF7IP, RORA, EP300, CFLAR, CLMN, INO80D, BAZ2B, MRTFB, ERC1,
ATXN7, FBXL20, REV3L, MED13L, SYNE2, TET2, TNRC6B, HERC1, YLPM1, ARID1B, ATXN2, CLEC2D, LRCH3, CDKL5, PLEKHA5, RNF213, MDM4, BLTP1, UBAP1L, ZNF292, PHC3, GPATCH2L, AHNAK, REL, RP11-347C12.1,
LRCH1, SETBP1, NOTCH2NLA, CLEC16A, ARL17B, VPS13D, SBF2, MGA, LRRC37A3, SMAD2, ZNF407, CARINH, NFAT5, ARID5B, AGO3, ZNF483, RNF169, KIAA1217, ATXN3, ANKRD36, ZNF609, SPDYE16, ALMS1, TNRC6A, MBD5,
NBEA, C2CD3, ATXN1, LPP, CATSPER2, DIP2C-AS1, RC3H1, SETD2, ZNF333, ATAD2B, CPLANE1, VPS53, AFF1, SMG1P7, RSKR, CSPG4P12, BRAF, SIK2, PPP1R12B, GOLGB1, HOOK3, RALGAPA1, STARD9, ACOT11, NBPF9,
DNHD1, USP34, PBX1, RUFY3, UBN2, ARIH1, VPS13C, RGPD6, HELB, FMN1, PCSK7, BOD1L1, NIPBL, ZNF814, PEAK1, PIEZO2, SHPRH, TSHZ2, RGPD5, UTY, ATM, FARP1, RP11-437B10.1, MPV17L, VMP1,
USF3, RP11-188C12.2, FAM241A, TP53BP1, ZNF562, POLR2J3, N4BP2L2, EP400P1, TIAM2, PIGL, AC073333.1, TVP23C, BCLAF3, AL136097.1, GOLGA2P5, TCP11L2, ZNF445, ANKRD12, WTIP, UTRN, NHLRC2, ENOSF1, CRYBG3, AC009060.1, RP11-9J18.1,
FOXO1, NOPCHAP1, NHSL2, ZNF493, MPDZ, GOLGA4, HELZ, KMT2E, BIRC6, ZNF506, SYTL4, ZBTB20, SMG6, ZNF611, SMG1P4, TRIM56, GARRE1, ALPK1, FRMD4A, ZNF891, SYNE1, AHI1, ZNF37BP, LRRC37A2, CEP350,
RREB1, SECISBP2, TCF7L2, CA5B, PLAGL1, NKTR, ABCA6, NEDD4, SRRM2, SLF2, CEP43, TNRC6C, ARHGEF12, CCDC125, NPIPB5, RP11-124L9.2, PARD3B, ZNF586, RBM33, XRN1, DENND4A, ATG2B, L3MBTL1, SLMAP, AKR1B15,
ZNF641, MIDEAS, OLA1P3, EXOSC6, EPC1, DAAM1, FAM120B, HECTD4, USP49, CGNL1, NT5DC3, WDFY3, PCF11, ERVW-1, PAPPA, HERC2P9, GTF2IRD2, CACNA1C, ZNF264, HYPK, NCOR1, ZNF37A, ZNF431, C12orf76, RPAP2,
THADA, TMEM106A, RASEF, ZNF160, CIITA, RESF1, GOLGA8N, ALG11, AAK1, MTMR10, ZNF841, CEP95, ZNF587, NBPF19, LRP6, AOPEP, TACC2, BCAS3, RAPGEF2, POU5F2, DMD, NPHP3, HLA-DQA1, ZNF417, ZNF621,
LRRTM2, MON2, RABGAP1L, DMTF1, AF111168.1, ZNF280D, KIAA0825, KMT2D, ABCA5, APOL4, ZNF462, ZNF594, TCAF2, B4GALNT2, NRDE2, ZNF587B, SHANK2, TSSC2, CNKSR3, SVIL, ANKRD36B, CREBRF, INSR, WDR27, IRGQ,
USP53, KLRD1, KALRN, RNF152, EP400, SPATA31G1, FNBP4, LDLRAD4, TEX9, RP11-10O17.1, INTS6, SPEN, LTO1, ANKLE1, CYP3A5, ASPA, STAG3, FAM47E, RASGEF1B, ABCA9, ZNF532, CEP112, CRYBB2P1, DDX17, FGF13

Transcription factor: KMT2A (lysine methyltransferase 2A)
